Organism: Caenorhabditis elegans
Source: Alliance of Genome Resources disease annotations
Evidence codes: IEA electronic annotation

Associated genes (1):
- F53E2.2 (Actin-depolymerizing factor 1): marker via orthology, IEA based on CFL1 (Hsa)

Disease: brain compression
A brain disease that is characterized by pressure on the intracranial tissues by an effusion of blood or cerebrospinal fluid, an abscess, a neoplasm, a depressed fracture of the skull, or edema of the brain.
Identifier: DOID:11457
Parent terms: is a Brain Injuries; is a Anatomical Pathological Conditions; is a brain disease
